Transcription factor: HMGA2 (high mobility group AT-hook 2)
Species: Homo sapiens
Database: ChEA3 tissue library, colon
Content: genes co-expressed with the factor in samples of this tissue

Co-expressed genes (300):
OR51J1, OR51I2, OR51I1, OR51K1P, OR52D1, OR51Q1, GLIPR1L1, OR51M1, OR51A10P, OR51B6, OR51B3P, RP11-25J3.2, AC009310.1, ABCC2, AC013410.1, AC005477.1, RP11-93M12.1, BTF3L4P4, BLID, OR13H1, KRT8P4, IL1RAPL1, OR13K1P, OR7A19P, OR4F3,
TUBB8P1, TACR3, RPL23P4, CYP19A1, OR51B2, OR51B5, RPL17P17, DNAH14, RPL7AP23, AC104389.31, VWDE, ZBTB20, MARK3P1, RP11-343C2.10, TBC1D19, C1GALT1P1, TAS2R50, ANKRD36, AP004290.1, KCNMB2, RBM12B, TAS2R18P, AIMP1P2, TAS2R30, RP11-320P11.1,
DDX3P3, AC159540.14, TAS2R20, TAS2R46, HTR7, RP11-1264N5.1, RPE65, ERVFRD-3, RBM17P2, TAS2R3, ITPRID2, RP11-268G12.2, RP11-451F14.1, MTAP, RP11-673D15.8, AC002075.3, VTI1A, TATDN1P1, DST, AC003989.4, TAS2R31, TAS2R14, GAPDHP55, ANKRD36C, AC069063.2,
RTTN, UCHL5, NECTIN3, OR2D3, ACACA, RP11-5N19.3, KCTD4, HNRNPRP1, ILF2P1, RP11-384B12.3, RP5-916O11.3, TAS2R19, ZNF652P1, AP004289.2, KRR1, ODAD2, ZNF101P2, AC005042.2, HSPD1P11, DLEU7, ANKRD36B, AP000866.1, SREK1, HELLS, TAS2R4,
POLHP1, OR51B8P, TTN, TMPRSS11D, GPR22, PAXBP1, RP11-424I3.1, POLQ, STXBP5L, RANBP17, MTND4P32, GDAP1, CPSF6, B3GALT2, RP11-746P2.3, SLC25A14P1, RP11-777B9.1, SHTN1, RP11-767L7.1, PHF20L1, SDR42E1P3, NDUFA8P1, TAS2R63P, AC012513.4, AC009022.1,
AP004289.1, RP3-344J20.1, OR6A2, CLDN20, CTD-2566J3.2, NUDT19P4, AACSP1, TMEM161B, DCBLD2, TAS2R43, RP11-144O23.8, OR9A4, OMG, MAGI1, CLDN24, DDX60L, EHBP1, BRIP1, RP11-420K10.1, SRMP2, OR9A3P, MTND5P26, RP11-497H16.5, KNTC1, KITLG,
GRIN2B, CCDC14, GULP1, LRBA, USP46, ZGRF1, VPS13A, CEP295, ST13P12, COL4A4, ALOX12P2, ADGRV1, ABT1P1, AC096921.2, CNTNAP3B, FAT1, INSYN2A, CCNYL2, TTLL7, ATG12, CIBAR1, SMG1P1, RP11-486G15.1, RP1-154J13.3, CRYZP1,
SEPTIN14P12, AC002543.2, ANKRD18A, POLR3DP1, VPS13B, ASB14, TAS2R9, NKTR, CLDND1, TAS2R13, OR51AB1P, PIGFP2, ZNF207, CCDC66, RAC1P7, RP11-161H23.10, ARHGAP29, THADA, IFNE, PSMD10P1, BRWD1, TRA2B, RP11-18B3.2, ARHGAP12, MYH15,
PHLDB2, AC104297.1, RP11-443F16.1, TUT4, AC092881.1, ATR, PTBP2, ANKRD26, ARHGAP11B, USP34, PDHA1P1, KNOP1P2, RP11-1023L17.1, LRRC37A4P, TAS2R15P, MTND2P2, RGS17, SLCO6A1, RBM26, CTD-2540L5.9, RP11-797J4.1, DDX18P1, NEPNP, GPR135, GUCY1B2,
CTC-455F18.3, ESYT3, ZNF519, MORF4L1P4, ANKRD29, SHPRH, STXBP4, COL10A1, MRE11, ALMS1, AC064850.4, RP11-39E3.4, SYT1, FSBP, KRR1P1, BTBD18, TMPRSS7, N4BP2L2, CSPP1, FBXO22, CHRNG, SACS, TMEM67, SMG1P3, DOCK3,
TAS2R6P, ATP8A2P2, TVP23BP2, RALGAPA1P1, RP6-127F18.2, TBC1D32, SUPT20H, WDR27, WNT8B, SACK1A, MDN1, FSD1L, SOD1P3, SYCP2L, RP11-30L15.4, ZNF594, SPICE1, PLCXD2, GPR52, EDRF1, DEFB122, MMS22L, RP11-472I20.6, RPL12P31, ERI1,
MBTD1, MEGF11, UGGT2, TAS2R8, MED12L, ZNG1A, EPGN, HMGB1P7, AP000769.1, TAS2R64P, ATP1B1P1, RIF1, PRR4, CHD2, AHI1, COX5BP3, DMTF1, SRSF10, RP11-467J12.2, MTBP, RP11-95I19.2, HSPA8P19, RGS6, ZNF407, ULK4
